genital chamber
Drosophila melanogaster, Alliance of Genome Resources curated wild-type expression

An elongate muscular pouch, the anterior part of which is the uterus, where eggs are fertilized, and the posterior part of which is the vagina, where insemination takes place during copulation (McQueen et al., 2022). It opens posteriorly through the vulva (McQueen et al., 2022).

Identifier: FBbt:00004925
Parent terms: is a ventral ectoderm derivative; is a female-specific anatomical entity; is a multicellular structure; part of adult; part of female reproductive system
Child terms with annotated genes: uterus (30)

Genes expressed here (2):
- Acp26Aa (Accessory gland protein 26Aa): (adult stage, immunohistochemistry) PMID:2257979; (adult stage, protein expression) PMID:7556947
- Acp26Ab (Accessory gland protein 26Ab): (adult stage, immunohistochemistry) PMID:2257979

Further genes annotated to more specific terms (28):
- abd-A (abdominal A)
- Abd-B (Abdominal B)
- Acp36DE (Accessory gland protein 36DE)
- Acp62F (Accessory gland protein 62F)
- Acp76A (Accessory gland protein 76A)
- CG11598 (uncharacterized protein)
- CG17575 (uncharacterized protein)
- dsx (doublesex)
- fru (fruitless)
- Gr43a (Gustatory receptor 43a)
- hts (hu li tai shao)
- lectin-46Ca (lectin-46Ca)
- Lgr3 (Leucine-rich repeat-containing G protein-coupled receptor 3)
- Mef2 (Myocyte enhancer factor 2)
- Met (Methoprene-tolerant)
- msopa (male-specific opa containing gene)
- Octbeta2R (Octopamine beta2 receptor)
- Octbeta3R (Octopamine beta3 receptor)
- per (period)
- ppk (pickpocket)
- Semp1 (Seminal metalloprotease-1)
- Spn28F (Serpin 28F)
- Spn38F (Serpin 38F)
- Spn77Bc (Serpin 77Bc)
- SPR (Sex peptide receptor)
- tim (timeless)
- Vha55 (Vacuolar H[+]-ATPase 55kD subunit)
- yin (yin)
